COX18
Homo sapiens, miEAA, miRTarBase mature

microRNAs (78):
- hsa-miR-1262
- hsa-miR-1273h-5p
- hsa-miR-128-3p
- hsa-miR-1288-5p
- hsa-miR-1304-5p
- hsa-miR-149-3p
- hsa-miR-1827
- hsa-miR-1910-3p
- hsa-miR-216a-3p
- hsa-miR-2467-3p
- hsa-miR-30b-3p
- hsa-miR-30c-1-3p
- hsa-miR-30c-2-3p
- hsa-miR-3122
- hsa-miR-3135a
- hsa-miR-3612
- hsa-miR-3613-3p
- hsa-miR-3614-5p
- hsa-miR-3672
- hsa-miR-3681-3p
- hsa-miR-3689a-3p
- hsa-miR-3689b-3p
- hsa-miR-3689c
- hsa-miR-371a-5p
- hsa-miR-371b-5p
- hsa-miR-372-5p
- hsa-miR-373-5p
- hsa-miR-377-5p
- hsa-miR-383-3p
- hsa-miR-3913-5p
- hsa-miR-4257
- hsa-miR-450a-1-3p
- hsa-miR-4537
- hsa-miR-455-3p
- hsa-miR-4701-3p
- hsa-miR-4728-5p
- hsa-miR-4761-5p
- hsa-miR-5008-5p
- hsa-miR-508-5p
- hsa-miR-541-3p
- hsa-miR-542-3p
- hsa-miR-602
- hsa-miR-6086
- hsa-miR-6089
- hsa-miR-616-5p
- hsa-miR-642a-3p
- hsa-miR-642b-3p
- hsa-miR-6499-3p
- hsa-miR-650
- hsa-miR-6500-3p
- hsa-miR-6510-3p
- hsa-miR-6511a-5p
- hsa-miR-6512-3p
- hsa-miR-6513-5p
- hsa-miR-6516-5p
- hsa-miR-654-5p
- hsa-miR-661
- hsa-miR-6720-5p
- hsa-miR-6721-5p
- hsa-miR-6736-5p
- hsa-miR-6742-3p
- hsa-miR-6765-5p
- hsa-miR-6776-5p
- hsa-miR-6779-5p
- hsa-miR-6780a-5p
- hsa-miR-6785-5p
- hsa-miR-6788-5p
- hsa-miR-6799-5p
- hsa-miR-6800-5p
- hsa-miR-6849-3p
- hsa-miR-6864-3p
- hsa-miR-6883-5p
- hsa-miR-7106-5p
- hsa-miR-766-3p
- hsa-miR-7977
- hsa-miR-873-3p
- hsa-miR-887-5p
- hsa-miR-92a-3p
